Relations of Homo sapiens HSP90AB1 in curated interaction databases, through Pathway Commons (part 1 of 2)

HSP90AB1 interacts with AAR2 (BioGRID) [PMID 28515276]; AARS1 (IntAct/BioGRID/HPRD) [PMID 16263121]; AASS (BioGRID) [PMID 31536960]; ABL1 (IntAct) [PMID 22939624]; ABL2 (IntAct/BioGRID) [PMID 32707033]; ACD (IntAct/BioGRID) [PMID 21044950]; ACE2 (BioGRID) [PMID 34709727, 36584595]; ACP2 (BioGRID) [PMID 31536960]; ACTB (IntAct/BioGRID) [PMID 15047060, 35831314]; ACTG1 (IntAct/BioGRID/HPRD) [PMID 16263121]; ACTN1 (IntAct/BioGRID/HPRD) [PMID 16263121]; ACTN4 (BioGRID) [PMID 35831314]; ACVR1B (IntAct) [PMID 22939624]; ACVR1C (IntAct) [PMID 22939624]; ACVR2B (IntAct) [PMID 22939624]; ADCK1 (IntAct/BioGRID) [PMID 32707033]; ADIPOR2 (BioGRID) [PMID 35993436]; ADRM1 (BioGRID) [PMID 27114451]; AGO1 (IntAct/BioGRID) [PMID 17932509, 25036637, 33961781]; AGO2 (IntAct/BioGRID) [PMID 17932509, 35831314]; AGO3 (IntAct/BioGRID) [PMID 19167051]; AGO4 (IntAct/BioGRID) [PMID 19167051]; AGR2 (BioGRID) [PMID 30575818, 31436131]; AGRN (BioGRID) [PMID 29872149]; AHCY (IntAct) [PMID 28877994].
HSP90AB1 interacts with AHSA1 (IntAct/BioGRID) [PMID 20226818, 20618441, 25036637, 25486457, 26344197, 26693507 and 2 more]; AICDA (IntAct/BioGRID) [PMID 22085931, 34983926]; AIMP2 (BioGRID) [PMID 35546148]; AIP (IntAct/DIP/BioGRID) [PMID 19375531, 21170051, 25036637, 28634279]; AIRE (BioGRID) [PMID 23443559]; AKT1 (IntAct/BioGRID/HPRD) [PMID 10995457, 20650008, 31980649]; AKT2 (IntAct) [PMID 22939624]; AKT3 (IntAct/BioGRID) [PMID 28514442, 33961781]; ALDH1B1 (BioGRID) [PMID 35831314]; ALDOA (IntAct/BioGRID/HPRD) [PMID 16263121]; ALK (IntAct) [PMID 22939624]; ALPK1 (IntAct) [PMID 22939624]; AMHR2 (IntAct/BioGRID) [PMID 22939624, 33961781]; AMPD3 (IntAct) [PMID 25910212]; ANAPC2 (IntAct) [PMID 22939624]; ANKK1 (IntAct/BioGRID) [PMID 32707033, 33961781]; ANKMY2 (IntAct) [PMID 25036637]; ANKRD55 (BioGRID) [PMID 31620119]; ANLN (BioGRID) [PMID 31586073]; ANXA1 (IntAct) [PMID 15047060]; ANXA2 (IntAct) [PMID 15047060]; ANXA6 (IntAct) [PMID 15047060]; AR (IntAct/DIP/BioGRID) [PMID 21730179, 32206096]; ARAF (IntAct/BioGRID) [PMID 22939624, 25036637, 29777862, 31980649, 32707033]; AREL1 (IntAct) [PMID 22939624].
HSP90AB1 interacts with ARHGAP24 (BioGRID) [PMID 36168627]; ARMC5 (IntAct/BioGRID) [PMID 22939624, 35687106]; ARRB2 (IntAct/BioGRID) [PMID 17620599]; ASB17 (IntAct) [PMID 22939624]; ASB2 (IntAct) [PMID 22939624]; ASB3 (IntAct) [PMID 22939624]; ASB4 (IntAct) [PMID 22939624]; ASB6 (IntAct) [PMID 22939624]; ASXL1 (BioGRID) [PMID 36180891]; ASXL2 (BioGRID) [PMID 36180891]; ASXL3 (BioGRID) [PMID 36180891]; ATF1 (BioGRID) [PMID 25192599]; ATF2 (IntAct) [PMID 22304920]; ATF3 (IntAct) [PMID 22939624]; ATG16L1 (BioGRID) [PMID 30196744, 35831314]; ATG7 (BioGRID) [PMID 35831314]; ATP5F1A (IntAct/BioGRID) [PMID 15047060, 22939629, 26344197, 35831314]; ATP5F1B (BioGRID) [PMID 26344197]; ATP5F1C (BioGRID) [PMID 31536960]; ATP5PB (BioGRID) [PMID 31536960]; ATP6V1B2 (BioGRID) [PMID 22939629]; ATXN3 (BioGRID) [PMID 30455355]; AURKA (BioGRID) [PMID 23443559]; AURKB (IntAct/BioGRID) [PMID 22939624, 23443559, 26186194, 28514442, 29568061, 31586073 and 1 more]; AURKC (IntAct/BioGRID) [PMID 22939624, 26186194, 28514442].
HSP90AB1 interacts with AXL (IntAct/BioGRID) [PMID 22939624, 31980649]; BAG3 (BioGRID) [PMID 22863883, 23824909]; BAP1 (BioGRID) [PMID 35446349]; BASP1 (BioGRID) [PMID 35831314]; BBX (IntAct) [PMID 22939624]; BCAP31 (BioGRID) [PMID 31536960]; BCKDK (IntAct/BioGRID) [PMID 32707033]; BGLT3 (BioGRID) [PMID 32347575]; BIRC3 (BioGRID) [PMID 30948266]; BLK (IntAct/BioGRID) [PMID 22939624, 31980649, 32707033]; BMI1 (IntAct) [PMID 34316702]; BMPR1A (IntAct/BioGRID) [PMID 22939624, 27684187]; BMX (IntAct/BioGRID) [PMID 22939624, 31980649]; BRAF (IntAct/BioGRID) [PMID 17979178, 22939624, 27684187, 31980649]; BRCA1 (BioGRID) [PMID 26831064]; BRCA2 (BioGRID) [PMID 35271311]; BRD4 (BioGRID) [PMID 31239290]; BSG (BioGRID) [PMID 28117675, 35043518]; BTF3 (BioGRID) [PMID 33644029]; BTG3 (IntAct) [PMID 35914814]; BTK (IntAct/BioGRID) [PMID 22939624, 33961781]; BTRC (IntAct/BioGRID) [PMID 22939624, 36199071]; C5orf22 (BioGRID) [PMID 35831314]; C9orf78 (BioGRID) [PMID 35241646]; CACYBP (IntAct/BioGRID) [PMID 25036637].
HSP90AB1 interacts with CALCOCO2 (BioGRID) [PMID 33545068]; CALR (BioGRID) [PMID 26344197]; CAMK1G (IntAct) [PMID 22939624]; CAMK2A (IntAct/BioGRID) [PMID 22939624, 31980649]; CAMK2B (IntAct) [PMID 22939624]; CAMK2D (IntAct) [PMID 22939624]; CAMK2G (IntAct) [PMID 22939624]; CAMK4 (IntAct) [PMID 22939624]; CAMKK1 (IntAct) [PMID 22939624]; CAMKK2 (IntAct) [PMID 22939624]; CAMKMT (BioGRID) [PMID 23349634]; CAMKV (IntAct) [PMID 22939624]; CAND1 (IntAct/BioGRID) [PMID 21145461]; CAP1 (BioGRID) [PMID 22863883]; CAPZB (BioGRID) [PMID 35271311]; CAST (BioGRID) [PMID 35831314]; CBS (IntAct) [PMID 25910212]; CCAR1 (BioGRID) [PMID 35831314]; CCAR2 (BioGRID) [PMID 35831314]; CCDC117 (IntAct/BioGRID) [PMID 25036637, 26186194, 33961781]; CCDC8 (BioGRID) [PMID 24711643]; CCNF (BioGRID) [PMID 33729478, 36114006]; CCT2 (BioGRID) [PMID 23190606]; CCT4 (BioGRID) [PMID 35831314]; CCT5 (BioGRID) [PMID 35831314].
HSP90AB1 interacts with CD247 (IntAct) [PMID 24502978]; CD4 (IntAct/BioGRID) [PMID 15047060]; CDC34 (BioGRID) [PMID 29564676]; CDC37 (IntAct/DIP/BioGRID/HPRD) [PMID 11036079, 14743216, 22939624, 23428871, 24189400, 25036637 and 6 more]; CDC37L1 (IntAct/BioGRID) [PMID 21988832, 25036637, 25416956, 33961781]; CDC5L (IntAct/BioGRID) [PMID 20467437]; CDC73 (BioGRID) [PMID 27462432]; CDH1 (BioGRID) [PMID 25468996]; CDK10 (IntAct/BioGRID) [PMID 22939624, 32707033]; CDK11A (IntAct/BioGRID) [PMID 22939624, 28514442, 33961781]; CDK13 (IntAct/BioGRID) [PMID 26186194, 28514442, 32707033, 33961781]; CDK14 (IntAct) [PMID 22939624]; CDK15 (IntAct/BioGRID) [PMID 22939624, 26186194]; CDK18 (IntAct/BioGRID) [PMID 22939624, 26186194, 28514442]; CDK2 (IntAct/BioGRID) [PMID 21319273, 23455922]; CDK20 (IntAct/BioGRID) [PMID 32707033]; CDK3 (IntAct/BioGRID) [PMID 22939624, 26186194, 28514442, 33961781]; CDK4 (IntAct/DIP/BioGRID) [PMID 22939624, 23455922, 26186194, 27339980, 28514442, 32707033 and 2 more]; CDK5 (IntAct/BioGRID) [PMID 23455922]; CDK6 (IntAct/BioGRID) [PMID 22939624, 33961781]; CDK7 (IntAct/BioGRID) [PMID 17643375, 22939624, 26186194, 28514442, 33961781, 36042349]; CDK9 (IntAct/BioGRID) [PMID 17643375, 22939624, 23455922, 26186194, 27684187, 28514442 and 2 more]; CDKL4 (BioGRID) [PMID 26186194]; CDKN2A (IntAct/BioGRID) [PMID 17955473]; CEBPE (IntAct) [PMID 22939624].
HSP90AB1 interacts with CEP250 (BioGRID) [PMID 23443559]; CEP76 (BioGRID) [PMID 23443559]; CFTR (IntAct/BioGRID) [PMID 17110338, 29924966, 36012204]; CHD3 (BioGRID) [PMID 28977666]; CHEK1 (IntAct) [PMID 16330544, 22939624]; CHMP4B (BioGRID) [PMID 31586073]; CHMP4C (BioGRID) [PMID 31586073]; CHORDC1 (IntAct/BioGRID/HPRD) [PMID 15642353, 23414517, 25036637, 26496610, 32296183]; CHUK (IntAct/BioGRID/HPRD) [PMID 14743216, 33961781]; CIC (BioGRID) [PMID 29844126]; CILK1 (IntAct/BioGRID) [PMID 22939624, 32707033]; CIT (BioGRID) [PMID 31586073]; CKAP5 (BioGRID) [PMID 35831314]; CLIC4 (IntAct/BioGRID) [PMID 21988832]; CLK2 (IntAct) [PMID 22939624]; CLK3 (IntAct/BioGRID) [PMID 22939624, 28514442, 32707033]; CLU (IntAct) [PMID 31413325]; CLUAP1 (BioGRID) [PMID 29615496]; COL1A1 (IntAct) [PMID 26848503]; COPE (BioGRID) [PMID 27684187]; COPS2 (BioGRID) [PMID 35831314]; COPS3 (BioGRID) [PMID 35831314]; COPS4 (BioGRID) [PMID 22863883, 35831314]; COPS5 (IntAct/BioGRID) [PMID 18850735, 35831314]; COPS6 (BioGRID) [PMID 35831314].
HSP90AB1 interacts with COPS7A (BioGRID) [PMID 35831314]; COPS7B (BioGRID) [PMID 35831314]; COPS8 (BioGRID) [PMID 35831314]; CPOX (BioGRID) [PMID 35831314]; CRBN (BioGRID) [PMID 26990986]; CRISPLD2 (BioGRID) [PMID 26186194]; CRK (BioGRID) [PMID 19380743]; CRY2 (BioGRID) [PMID 25756610]; CRYL1 (BioGRID) [PMID 27684187]; CSF1R (IntAct) [PMID 22939624]; CSK (IntAct/BioGRID) [PMID 31980649]; CSNK1A1 (IntAct/BioGRID) [PMID 22939624, 32707033]; CSNK1E (IntAct) [PMID 22939624]; CSNK1G2 (IntAct/BioGRID) [PMID 32707033]; CSNK2A1 (IntAct/BioGRID) [PMID 22113938, 35271311, 36279628]; CSNK2A2 (BioGRID) [PMID 35271311]; CTBP1 (IntAct) [PMID 31041561]; CTCF (BioGRID) [PMID 30459231]; CTNNB1 (BioGRID) [PMID 15492215, 27684187, 31536960]; CTTN (IntAct) [PMID 28877994]; CUL1 (IntAct/BioGRID) [PMID 21145461, 22939624]; CUL2 (IntAct/BioGRID) [PMID 21145461, 22939624]; CUL3 (IntAct/BioGRID) [PMID 21145461, 22939624]; CUL4A (IntAct/BioGRID) [PMID 21145461, 22939624]; CUL4B (IntAct/BioGRID) [PMID 21145461, 22939624].
HSP90AB1 interacts with CUL5 (IntAct/BioGRID) [PMID 21145461]; CUL7 (BioGRID) [PMID 24711643]; CXXC1 (IntAct) [PMID 22939624]; CYLD (BioGRID) [PMID 27591049]; CYP17A1 (IntAct/BioGRID) [PMID 21988832]; DAPK3 (IntAct) [PMID 22939624]; DARS1 (BioGRID) [PMID 35831314]; DBN1 (IntAct/BioGRID) [PMID 26496610]; DCAF1 (BioGRID) [PMID 35831314]; DCAF4 (BioGRID) [PMID 37689310]; DCLK2 (IntAct) [PMID 22939624]; DCTN2 (BioGRID) [PMID 22939629]; DCUN1D1 (IntAct/BioGRID) [PMID 21145461]; DDI2 (BioGRID) [PMID 27114451]; DDOST (BioGRID) [PMID 26344197]; DDR1 (IntAct) [PMID 22939624]; DDR2 (IntAct/BioGRID) [PMID 22939624, 35384245]; DDRGK1 (BioGRID) [PMID 32807901]; DDX24 (IntAct/BioGRID/HPRD) [PMID 16169070]; DDX39B (BioGRID) [PMID 35973989]; DDX3X (IntAct) [PMID 15047060]; DDX46 (BioGRID) [PMID 35831314]; DDX5 (IntAct) [PMID 15047060]; DDX59 (BioGRID) [PMID 28561026]; DERL2 (BioGRID) [PMID 33961781].
HSP90AB1 interacts with DET1 (IntAct/BioGRID) [PMID 22939624, 37689310]; DHRS2 (IntAct) [PMID 15047060]; DICER1 (BioGRID) [PMID 35831314]; DIRAS2 (BioGRID) [PMID 35173535]; DLX6 (IntAct) [PMID 22939624]; DMPK (IntAct) [PMID 22939624]; DMRTA1 (IntAct) [PMID 22939624]; DNAAF9 (IntAct) [PMID 22939624]; DNAJA2 (BioGRID) [PMID 26344197]; DNAJB6 (BioGRID) [PMID 35271311]; DNAJC7 (IntAct/BioGRID) [PMID 26496610, 35831314, 36114006]; DOCK7 (BioGRID) [PMID 35831314]; DPYSL2 (BioGRID) [PMID 35831314]; DSP (BioGRID) [PMID 35831314]; DTNA (BioGRID) [PMID 20111909]; DTX4 (IntAct) [PMID 22939624]; DYNC1I2 (BioGRID) [PMID 28718761]; DYNLL1 (BioGRID) [PMID 35831314]; DYRK1B (IntAct/BioGRID) [PMID 22939624, 32707033]; DYRK2 (IntAct) [PMID 22939624]; DYRK4 (IntAct/BioGRID) [PMID 22939624, 32707033]; ECT2 (BioGRID) [PMID 31586073]; EDRF1 (BioGRID) [PMID 33961781]; EED (BioGRID) [PMID 24457600]; EEF1AKMT3 (BioGRID) [PMID 23349634].
HSP90AB1 interacts with EEF1B2 (IntAct) [PMID 15047060]; EEF2 (IntAct/BioGRID/HPRD) [PMID 16263121]; EFTUD2 (BioGRID) [PMID 28515276]; EGFR (IntAct/BioGRID) [PMID 12471035, 15657067, 20029029, 22939624, 23956138, 24189400 and 3 more]; EGLN1 (BioGRID) [PMID 23413029, 24711448, 31763849, 36219563]; EIF2AK1 (IntAct/BioGRID) [PMID 22939624, 32707033]; EIF2AK2 (IntAct) [PMID 22939624]; EIF3B (IntAct) [PMID 15047060]; EIF3C (IntAct) [PMID 15047060]; EIF3D (IntAct) [PMID 15047060]; EIF3E (IntAct) [PMID 15047060]; EIF3F (BioGRID) [PMID 31527668]; EIF3H (IntAct/BioGRID/HPRD) [PMID 16263121]; EIF3I (IntAct) [PMID 15047060]; EIF3K (IntAct) [PMID 15047060]; EIF3M (IntAct/HPRD) [PMID 15047060, 16263121]; EIF4A1 (BioGRID) [PMID 22939629]; EIF4A2 (IntAct) [PMID 15047060]; EIF4EBP1 (IntAct) [PMID 19375531]; EMC4 (BioGRID) [PMID 27342126]; ENC1 (IntAct) [PMID 22939624]; ENO1 (IntAct/BioGRID) [PMID 15047060, 23414517]; EPB41L2 (BioGRID) [PMID 35831314]; EPHA1 (IntAct) [PMID 22939624]; EPHA2 (IntAct) [PMID 22939624].
HSP90AB1 interacts with EPHA4 (IntAct) [PMID 22939624]; EPHB1 (IntAct) [PMID 22939624]; EPHB6 (IntAct/BioGRID) [PMID 22939624, 35384245]; ERBB2 (IntAct/BioGRID) [PMID 20650008, 22939624, 24189400, 28369073, 35384245, 36279628]; ERBB3 (IntAct/BioGRID) [PMID 22939624, 24189400]; ERBB4 (IntAct) [PMID 22939624]; ERO1A (BioGRID) [PMID 35831314]; ESR1 (IntAct/BioGRID/HPRD) [PMID 11795466, 22939624, 27483141, 36279628]; ESRRB (BioGRID) [PMID 24189400, 26517842]; EXOSC3 (BioGRID) [PMID 35831314]; EZH2 (BioGRID) [PMID 36517590]; FAF1 (BioGRID) [PMID 28443643]; FAM162A (IntAct) [PMID 16698020]; FANCA (BioGRID) [PMID 28215707]; FANCD2 (BioGRID) [PMID 31180492]; FARSB (IntAct) [PMID 15047060]; FASN (IntAct/BioGRID/HPRD) [PMID 16263121]; FASTK (IntAct) [PMID 22939624]; FBH1 (IntAct) [PMID 22939624]; FBL (HPRD) [PMID 14743216]; FBP1 (BioGRID) [PMID 32041737]; FBXL12 (IntAct) [PMID 22939624]; FBXL13 (IntAct) [PMID 22939624]; FBXL14 (IntAct) [PMID 22939624]; FBXL15 (IntAct) [PMID 22939624].
HSP90AB1 interacts with FBXL18 (IntAct) [PMID 22939624]; FBXL2 (IntAct) [PMID 22939624, 25036637]; FBXL3 (IntAct) [PMID 22939624]; FBXL8 (IntAct) [PMID 22939624]; FBXO10 (IntAct) [PMID 22939624]; FBXO24 (IntAct) [PMID 22939624, 25036637]; FBXO25 (IntAct) [PMID 22939624]; FBXO27 (IntAct) [PMID 22939624]; FBXO28 (IntAct) [PMID 22939624]; FBXO3 (IntAct) [PMID 22939624]; FBXO33 (IntAct) [PMID 16797541]; FBXO34 (IntAct) [PMID 22939624]; FBXO38 (IntAct) [PMID 22939624]; FBXO4 (IntAct) [PMID 22939624]; FBXO40 (IntAct) [PMID 22939624]; FBXO6 (IntAct/BioGRID) [PMID 22268729, 22939624, 35043518]; FBXO9 (IntAct) [PMID 22939624]; FBXW11 (IntAct) [PMID 22939624]; FBXW2 (IntAct) [PMID 22939624, 25036637]; FBXW5 (IntAct) [PMID 22939624]; FBXW7 (IntAct) [PMID 22939624]; FCHSD2 (IntAct/BioGRID) [PMID 18654987]; FER (IntAct/BioGRID) [PMID 22939624, 32707033]; FES (IntAct) [PMID 22939624]; FGD5 (BioGRID) [PMID 33762435].
HSP90AB1 interacts with FGF11 (BioGRID) [PMID 28027390]; FGFR1 (IntAct/BioGRID) [PMID 22939624, 31980649, 35384245]; FGFR3 (IntAct/BioGRID) [PMID 21487019, 22939624, 35384245]; FGFR4 (IntAct/BioGRID) [PMID 35384245]; FGR (IntAct/BioGRID) [PMID 22939624, 31980649]; FKBP4 (BIND/IntAct/DIP/BioGRID) [PMID 15159550, 21170051, 21730179, 25036637, 28514442, 35831314]; FKBP5 (IntAct/DIP/BioGRID/HPRD) [PMID 14743216, 21170051, 25036637, 30382094, 35271311, 35831314]; FKBP6 (IntAct/BioGRID) [PMID 25036637]; FKBP8 (IntAct/BioGRID) [PMID 25036637, 35271311]; FKBPL (IntAct/BioGRID) [PMID 25036637]; FLNA (IntAct/BioGRID/HPRD) [PMID 16263121, 25241761, 26496610]; FLT4 (IntAct/BioGRID) [PMID 22939624, 35384245]; FN1 (BioGRID) [PMID 19738201]; FNDC3A (BioGRID) [PMID 32963011]; FOLR1 (BioGRID) [PMID 34185411]; FOXD4L6 (IntAct) [PMID 22939624]; FOXM1 (IntAct) [PMID 22939624]; FOXP2 (IntAct) [PMID 22939624]; FRK (IntAct) [PMID 22939624]; FUS (BioGRID) [PMID 25192599]; FYN (IntAct/BioGRID) [PMID 22939624, 28514442, 31980649, 32707033]; FZR1 (BioGRID) [PMID 33306668]; G2E3 (IntAct) [PMID 22939624]; GABARAP (IntAct) [PMID 20562859]; GABARAPL1 (IntAct/BioGRID) [PMID 20562859, 22120110, 29149599].
HSP90AB1 interacts with GABARAPL2 (IntAct/BioGRID) [PMID 20562859, 22120110, 29149599]; GABRA1 (BioGRID) [PMID 36030824]; GALE (BioGRID) [PMID 27684187]; GAN (IntAct/BioGRID) [PMID 22939624, 26460568]; GAPDH (IntAct/BioGRID/HPRD) [PMID 15047060, 16263121, 26344197]; GBP2 (IntAct/BioGRID) [PMID 28514442, 33961781]; GET4 (BioGRID) [PMID 35831314]; GLDC (BioGRID) [PMID 34244482]; GLI1 (BioGRID) [PMID 31462707]; GNAI2 (IntAct/BioGRID/HPRD) [PMID 15047060, 16263121, 25241761]; GNAS (IntAct) [PMID 25910212]; GNB2 (BioGRID) [PMID 37689310]; GPN1 (BioGRID) [PMID 17643375]; GPS1 (BioGRID) [PMID 35831314]; GRB2 (IntAct/BioGRID) [PMID 12577067, 19380743, 35831314]; GRHPR (BioGRID) [PMID 27684187]; GRK2 (IntAct/BioGRID) [PMID 23455922]; GRK4 (IntAct) [PMID 22939624]; GRK5 (BioGRID) [PMID 22952844]; GRK6 (IntAct/BioGRID) [PMID 19996089, 22939624, 32707033]; GRK7 (IntAct/BioGRID) [PMID 22939624, 32707033]; GRWD1 (BioGRID) [PMID 29991511]; GSDMD (BioGRID) [PMID 32597834]; GSK3A (IntAct/BioGRID) [PMID 22939624, 30824926]; GSK3B (IntAct/BioGRID) [PMID 30711629, 30824926].
HSP90AB1 interacts with GTF2E2 (BioGRID) [PMID 17643375]; GTF2I (BioGRID) [PMID 35831314]; GTF2IRD2 (IntAct) [PMID 22939624]; H2BC10 (IntAct) [PMID 15047060]; H2BC4 (IntAct) [PMID 15047060]; H2BC6 (IntAct) [PMID 15047060]; H2BC7 (IntAct) [PMID 15047060]; H2BC8 (IntAct) [PMID 15047060]; HADHA (BioGRID) [PMID 31536960]; HADHB (BioGRID) [PMID 22939629]; HASPIN (IntAct) [PMID 22939624]; HAX1 (BioGRID) [PMID 20171186]; HCFC1 (BioGRID) [PMID 35831314]; HCK (IntAct/BioGRID) [PMID 22939624, 31980649, 32707033]; HDAC2 (BioGRID) [PMID 30737378]; HDAC4 (BioGRID) [PMID 27684187]; HDAC5 (BioGRID) [PMID 21081666]; HDAC6 (BioGRID) [PMID 23703321, 26643866, 30009671, 35676659]; HECTD1 (BioGRID) [PMID 33711283]; HECTD3 (IntAct) [PMID 22939624]; HERC4 (IntAct) [PMID 22939624]; HERC6 (IntAct) [PMID 22939624]; HES4 (IntAct) [PMID 20195357]; HEXIM1 (BioGRID) [PMID 29845934]; HEY1 (BioGRID) [PMID 27129302].
HSP90AB1 interacts with HGH1 (IntAct/BioGRID) [PMID 25036637]; HIF1A (IntAct/BioGRID) [PMID 18538669, 19802386, 20668552, 26517842]; HIPK4 (IntAct/BioGRID) [PMID 22939624, 32707033]; HLA-DRA (BioGRID) [PMID 20458337]; HLA-DRB1 (BioGRID) [PMID 20458337]; HLA-DRB3 (BioGRID) [PMID 20458337]; HLA-DRB4 (BioGRID) [PMID 20458337]; HLA-DRB5 (BioGRID) [PMID 20458337]; HMGA1 (IntAct) [PMID 22939624]; HNRNPA1 (IntAct/BioGRID) [PMID 15047060, 17643375, 25324306]; HNRNPA2B1 (IntAct) [PMID 15047060]; HNRNPD (IntAct) [PMID 15047060]; HNRNPH1 (IntAct) [PMID 15047060]; HNRNPU (BioGRID) [PMID 35831314]; HNRNPUL1 (BioGRID) [PMID 35831314]; HP1BP3 (IntAct) [PMID 22939624]; HSF1 (BioGRID) [PMID 26517842, 36114006, 36339263]; HSP90AA1 (IntAct/BioGRID/HPRD) [PMID 14743216, 15047060, 19875381, 20353823, 21360678, 22863883 and 8 more]; HSP90AA5P (BioGRID) [PMID 22939629, 33961781]; HSP90AB2P (BioGRID) [PMID 33961781]; HSP90AB3P (BioGRID) [PMID 33961781]; HSP90AB4P (BioGRID) [PMID 33961781]; HSPA1A (IntAct/BioGRID/HPRD) [PMID 16263121, 22939629, 32687490]; HSPA1B (IntAct/BioGRID/HPRD) [PMID 16263121, 22939629, 32687490]; HSPA1L (BioGRID) [PMID 35831314].
HSP90AB1 interacts with HSPA4 (BioGRID) [PMID 26344197, 29930177, 33239621, 35271311, 35831314]; HSPA5 (BioGRID) [PMID 22939629, 35831314]; HSPA6 (BioGRID) [PMID 35831314]; HSPA7 (BioGRID) [PMID 16263121, 22939629, 32687490]; HSPA8 (IntAct/BioGRID) [PMID 15047060, 25864199, 26344197, 29930177, 32687490, 35831314]; HSPB1 (IntAct/BioGRID) [PMID 25277244]; HSPD1 (IntAct/BioGRID) [PMID 15047060, 22939629, 26344197, 35831314]; HSPE1 (BioGRID) [PMID 26344197]; HSPH1 (IntAct/BioGRID/HPRD) [PMID 16263121]; HTT (BioGRID) [PMID 12417652]; HUWE1 (BioGRID) [PMID 25147182]; HYPK (BioGRID) [PMID 23272104]; IARS2 (IntAct/BioGRID/HPRD) [PMID 16263121]; IFIT1 (IntAct/BioGRID) [PMID 21642987]; IGF1R (IntAct/BioGRID) [PMID 22939624, 27684187]; IGFBP4 (BioGRID) [PMID 27684187]; IKBKB (IntAct/BioGRID/HPRD) [PMID 14743216, 25241761, 35831314]; IKBKE (IntAct/HPRD) [PMID 14743216, 22939624]; IKBKG (IntAct/BioGRID/HPRD) [PMID 14743216, 24618592, 26496610, 33961781]; ILK (IntAct/BioGRID) [PMID 22939624, 32707033]; INPPL1 (BioGRID) [PMID 19380743]; INSIG1 (BioGRID) [PMID 32322062]; INSIG2 (BioGRID) [PMID 32322062]; INSRR (IntAct/BioGRID) [PMID 22939624, 33961781, 35384245]; IP6K2 (BioGRID) [PMID 18195352].
HSP90AB1 interacts with IPO7 (BioGRID) [PMID 26344197]; IQGAP1 (IntAct/BioGRID) [PMID 26496610]; IRAK1 (IntAct/BioGRID) [PMID 32707033]; IRAK2 (IntAct) [PMID 22939624]; IRAK3 (IntAct) [PMID 22939624]; IRF2 (IntAct) [PMID 22939624]; IRF3 (IntAct) [PMID 22939624]; ISG15 (BioGRID) [PMID 16009940, 33024031]; ISX (IntAct) [PMID 22939624]; ITFG1 (BioGRID) [PMID 25437307]; ITGA4 (BioGRID) [PMID 22623428]; ITGB1BP2 (IntAct/BioGRID) [PMID 23414517]; ITK (IntAct/BioGRID) [PMID 22939624, 28514442, 32707033]; IVNS1ABP (BioGRID) [PMID 23825951]; JAK1 (IntAct) [PMID 22939624]; JAK2 (BioGRID) [PMID 20353823]; JAK3 (IntAct/BioGRID) [PMID 32707033]; JUN (IntAct) [PMID 25609649]; JUP (BioGRID) [PMID 27684187]; KAT5 (IntAct) [PMID 22939624]; KAT6A (BioGRID) [PMID 36180891]; KBTBD4 (IntAct) [PMID 22939624]; KBTBD7 (IntAct) [PMID 22939624]; KCNA5 (IntAct) [PMID 22939624]; KCNA6 (IntAct) [PMID 22939624].
HSP90AB1 interacts with KCNG1 (IntAct) [PMID 22939624]; KCNS3 (IntAct) [PMID 22939624]; KCTD8 (IntAct) [PMID 22939624]; KCTD9 (BioGRID) [PMID 36055981]; KEAP1 (BioGRID) [PMID 26517842]; KHDRBS2 (BioGRID) [PMID 17643375]; KIAA1549 (BioGRID) [PMID 17979178, 27684187, 31980649]; KIF14 (BioGRID) [PMID 31586073]; KIF20A (BioGRID) [PMID 31586073]; KIF23 (BioGRID) [PMID 31586073]; KLHDC4 (BioGRID) [PMID 35831314]; KLHL1 (IntAct) [PMID 22939624]; KLHL10 (IntAct) [PMID 22939624]; KLHL13 (IntAct) [PMID 22939624]; KLHL14 (IntAct) [PMID 22939624]; KLHL15 (IntAct) [PMID 22939624]; KLHL22 (IntAct) [PMID 22939624]; KLHL23 (IntAct) [PMID 22939624]; KLHL25 (IntAct) [PMID 22939624]; KLHL26 (IntAct) [PMID 22939624]; KLHL29 (IntAct) [PMID 22939624]; KLHL32 (IntAct) [PMID 22939624]; KLHL34 (IntAct) [PMID 22939624]; KLHL36 (IntAct) [PMID 22939624]; KLHL38 (IntAct) [PMID 22939624, 25036637].
HSP90AB1 interacts with KLHL6 (IntAct) [PMID 22939624]; KPNA2 (BioGRID) [PMID 22863883]; KPNA5 (IntAct) [PMID 25158218]; KPNB1 (IntAct) [PMID 15047060]; KRAS (BioGRID) [PMID 27684187, 35831314]; KRT17 (BioGRID) [PMID 29859926]; KSR1 (IntAct) [PMID 22939624]; KSR2 (IntAct) [PMID 22939624]; KTN1 (BioGRID) [PMID 35831314]; LAMA3 (BioGRID) [PMID 35831314]; LARP4B (IntAct) [PMID 22939624]; LARP7 (BioGRID) [PMID 26725010, 29845934]; LARS1 (BioGRID) [PMID 27684187]; LATS1 (BioGRID) [PMID 20841485]; LATS2 (IntAct/BioGRID) [PMID 20841485, 32707033]; LCK (IntAct/BioGRID) [PMID 15047060, 22939624, 31980649]; LDHA (IntAct/BioGRID/HPRD) [PMID 16263121]; LGALS3 (BioGRID) [PMID 24755837]; LGALS3BP (IntAct/BioGRID) [PMID 22939624, 23443559]; LGALS9 (BioGRID) [PMID 31995728]; LHPP (BioGRID) [PMID 33948363]; LIMK1 (IntAct) [PMID 22939624]; LIMK2 (IntAct/BioGRID) [PMID 22939624, 32707033]; LMBR1L (BioGRID) [PMID 31073040]; LNX1 (IntAct) [PMID 22939624].
HSP90AB1 interacts with LRPPRC (IntAct/BioGRID) [PMID 15047060, 31536960]; LRRK1 (IntAct/BioGRID) [PMID 24947832, 32707033]; LRRK2 (IntAct/BioGRID) [PMID 17400507, 20642453, 23075850, 24947832, 31046837]; LRSAM1 (IntAct) [PMID 22939624]; LYN (IntAct/BioGRID) [PMID 22939624, 31980649]; MAFG (IntAct) [PMID 22939624]; MAGEA3 (BioGRID) [PMID 31267705]; MAGEB6 (IntAct) [PMID 32814053]; MAGED2 (BioGRID) [PMID 22863883]; MAP1B (BioGRID) [PMID 35777956]; MAP1LC3A (IntAct) [PMID 20562859]; MAP1LC3B (IntAct/BioGRID) [PMID 20562859, 29149599, 33545068]; MAP2K1 (BioGRID) [PMID 27684187]; MAP2K2 (IntAct/BioGRID) [PMID 31980649, 33961781]; MAP2K5 (IntAct/BioGRID) [PMID 22939624, 31980649, 32707033]; MAP2K7 (IntAct/BioGRID) [PMID 22939624, 32707033]; MAP3K1 (IntAct) [PMID 14743216]; MAP3K10 (IntAct/BioGRID) [PMID 32707033]; MAP3K11 (BioGRID) [PMID 15001580, 35831314]; MAP3K12 (IntAct) [PMID 22939624]; MAP3K14 (IntAct/BioGRID/HPRD) [PMID 14743216, 22939624, 31980649, 32707033]; MAP3K15 (IntAct) [PMID 22939624]; MAP3K2 (IntAct) [PMID 22939624]; MAP3K21 (IntAct/BioGRID) [PMID 32707033]; MAP3K3 (IntAct/HPRD) [PMID 14743216].
HSP90AB1 interacts with MAP3K5 (IntAct) [PMID 22939624]; MAP3K6 (IntAct) [PMID 22939624]; MAP3K7 (IntAct/BioGRID/HPRD) [PMID 14743216, 32707033, 35831314]; MAP3K8 (IntAct) [PMID 14743216, 22939624]; MAP3K9 (IntAct) [PMID 22939624]; MAP4K1 (IntAct/BioGRID) [PMID 22939624, 31980649, 32707033]; MAP4K2 (IntAct) [PMID 22939624]; MAP4K4 (IntAct) [PMID 22939624]; MAPK13 (IntAct/BioGRID) [PMID 32707033]; MAPK14 (IntAct/BioGRID) [PMID 31980649]; MAPK15 (IntAct/BioGRID) [PMID 22939624, 32707033]; MAPK3 (IntAct/BioGRID) [PMID 31980649]; MAPK4 (IntAct/BioGRID) [PMID 22939624, 32707033]; MAPK6 (IntAct/BioGRID) [PMID 20936779]; MAPK7 (IntAct/BioGRID) [PMID 22939624, 23428871]; MAPRE1 (IntAct/BioGRID) [PMID 26496610]; MAPT (IntAct) [PMID 24581495, 26269332, 30382094, 35063084]; MARCHF5 (BioGRID) [PMID 34747980]; MARCHF9 (IntAct) [PMID 22939624]; MARK2 (BioGRID) [PMID 35831314]; MAST1 (BioGRID) [PMID 31449053, 36199626]; MAST2 (IntAct) [PMID 22939624]; MATK (IntAct) [PMID 22939624]; MAU2 (BioGRID) [PMID 31010829]; MAX (IntAct) [PMID 22939624].
HSP90AB1 interacts with MCM2 (BioGRID) [PMID 22863883, 25963833]; MCM5 (BioGRID) [PMID 22863883, 22939629, 25963833]; MCM6 (BioGRID) [PMID 22863883]; MCM7 (IntAct/BioGRID) [PMID 22863883, 23764002]; MDH1 (IntAct/BioGRID/HPRD) [PMID 16263121]; MDM2 (BioGRID) [PMID 24147044]; MDM4 (IntAct) [PMID 22939624]; MEPCE (BioGRID) [PMID 17643375, 29845934]; MERTK (IntAct) [PMID 22939624]; MET (BioGRID) [PMID 26517842]; METTL14 (IntAct/BioGRID) [PMID 29507755]; METTL22 (BioGRID) [PMID 23349634]; METTL3 (IntAct/BioGRID) [PMID 29507755]; MGMT (BioGRID) [PMID 16226712]; MINK1 (IntAct) [PMID 22939624]; MKNK1 (IntAct/BioGRID) [PMID 20936779]; MKX (IntAct) [PMID 22939624]; MME (IntAct) [PMID 15047060]; MOB3C (BioGRID) [PMID 37536630]; MOS (IntAct/BioGRID) [PMID 22939624, 32707033]; MSX2 (BioGRID) [PMID 35356984]; MTCH2 (BioGRID) [PMID 27684187]; MTHFD1 (IntAct/BioGRID/HPRD) [PMID 16263121]; MTOR (BioGRID) [PMID 34171383]; MUSK (IntAct) [PMID 22939624].